Organism: Homo sapiens
Source: miEAA, miRTarBase mature

microRNAs (14):
hsa-let-7b-5p, hsa-let-7e-5p, hsa-miR-17-3p, hsa-miR-216a-5p, hsa-miR-320b, hsa-miR-335-3p, hsa-miR-361-3p, hsa-miR-4286, hsa-miR-4793-5p, hsa-miR-5196-3p, hsa-miR-548c-3p, hsa-miR-615-3p, hsa-miR-6873-5p, hsa-miR-98-5p

microRNA set: PDCD11
